# Conotruncal anomaly face syndrome

Organism: Homo sapiens
Source: Enrichr library Rare Diseases GeneRIF Gene Lists
Set type: genes associated with a disease
Resource: https://www.ncbi.nlm.nih.gov/gene/about-generif

Genes (67):
- MIR338 (microRNA 338)
- TP63 (tumor protein p63)
- TFCP2 (transcription factor CP2)
- MIR155 (microRNA 155)
- DICER1 (dicer 1, ribonuclease III)
- NKX2-6 (NK2 homeobox 6)
- TNFRSF10B (TNF receptor superfamily member 10b)
- DGCR6 (DiGeorge syndrome critical region gene 6)
- MIR185 (microRNA 185)
- PARP1 (poly(ADP-ribose) polymerase 1)
- GP1BB (glycoprotein Ib platelet subunit beta)
- TARDBP (TAR DNA binding protein)
- ZDHHC8 (zDHHC palmitoyltransferase 8)
- GATA3 (GATA binding protein 3)
- LRRK2 (leucine rich repeat kinase 2)
- AGO2 (argonaute RISC catalytic component 2)
- RTN4R (reticulon 4 receptor)
- IL7 (interleukin 7)
- RIOX2 (ribosomal oxygenase 2)
- SCARF2 (scavenger receptor class F member 2)
- DUP22Q11.2 (Chromosome 22q11.2 microduplication syndrome)
- UFD1 (ubiquitin recognition factor in ER associated degradation 1)
- SOX3 (SRY-box transcription factor 3)
- GATA2 (GATA binding protein 2)
- SHH (sonic hedgehog signaling molecule)
- DEL22Q11.2 (Chromosome 22q11.2 deletion syndrome, distal)
- TBX1 (T-box transcription factor 1)
- AGO1 (argonaute RISC component 1)
- HIRA (histone cell cycle regulator)
- PRKRA (protein activator of interferon induced protein kinase EIF2AK2)
- LDOC1 (LDOC1 regulator of NFKB signaling)
- MAPK1 (mitogen-activated protein kinase 1)
- SRY (sex determining region Y)
- VEGFA (vascular endothelial growth factor A)
- MIR17HG (miR-17-92a-1 cluster host gene)
- ESS2 (ess-2 spliceosome associated protein)
- LZTR1 (leucine zipper like post translational regulator 1)
- CRKL (CRK like proto-oncogene, adaptor protein)
- JAG1 (jagged canonical Notch ligand 1)
- DROSHA (drosha ribonuclease III)
- CELF2 (CUGBP Elav-like family member 2)
- DGCR8 (DGCR8 microprocessor complex subunit)
- TBX5 (T-box transcription factor 5)
- CXCL10 (C-X-C motif chemokine ligand 10)
- MIR21 (microRNA 21)
- TBX3 (T-box transcription factor 3)
- TARBP1 (tRNA guanosine 2 -O-methyltransferase TARBP1)
- MIR499A (microRNA 499a)
- DGCR6L (DiGeorge syndrome critical region gene 6 like)
- KMT2D (lysine methyltransferase 2D)
- MED15 (mediator complex subunit 15)
- RREB1 (ras responsive element binding protein 1)
- SNAP29 (synaptosome associated protein 29)
- PDCD4 (programmed cell death 4)
- KDM7A (lysine demethylase 7A)
- IKZF2 (IKAROS family zinc finger 2)
- TARBP2 (TARBP2 subunit of RISC loading complex)
- JMJD1C (jumonji domain containing 1C)
- SLC25A1 (solute carrier family 25 member 1)
- SALL4 (spalt like transcription factor 4)
- CHD7 (chromodomain helicase DNA binding protein 7)
- COMT (catechol-O-methyltransferase)
- GABBR1 (gamma-aminobutyric acid type B receptor subunit 1)
- PRODH (proline dehydrogenase 1)
- GNB1L (G protein subunit beta 1 like)
- SLC2A3 (solute carrier family 2 member 3)
- PI4KA (phosphatidylinositol 4-kinase alpha)
